# receptor clustering (GO:0043113)

Organism: Caenorhabditis elegans
Source: WormEnrichr library GO Biological Process AutoRIF
Set type: genes linked to the term through PubMed papers that mention both

Genes (60):
alfa-1, ben-1, casy-1, ced-1, ced-6, ced-7, cil-7, cul-3, daf-16, daf-18, daf-2, egg-1, egg-2, elo-2, exp-1, fem-1, gab-1, gcy-9, glr-1, hal-3, inpp-5K, ins-1, kel-8, let-23, lev-10,
lev-9, lgc-37, lgc-55, lig-4, lov-1, madd-2, madd-4, mec-7, ned-8, nlg-1, nrx-1, rbx-1, rpy-1, sem-5, stg-1, stg-2, tax-2, tax-4, tbb-1, tbb-2, tbb-4, tol-1, tomm-40, tra-3, ttr-52,
ubc-1, ubc-12, unc-104, unc-25, unc-29, unc-40, unc-49, unc-5, unc-53, unc-6
